regulation of chronic inflammatory response (GO:0002676)
Homo sapiens, miEAA, GO Annotations indirect mature

microRNAs (48):
hsa-miR-302b-3p, hsa-miR-106b-5p, hsa-miR-526b-3p, hsa-miR-6506-5p, hsa-miR-4640-5p, hsa-miR-4731-5p, hsa-miR-302e, hsa-miR-6807-5p, hsa-miR-302a-3p, hsa-miR-186-3p, hsa-miR-214-3p, hsa-miR-520h, hsa-miR-5589-5p, hsa-miR-302c-3p, hsa-miR-4438, hsa-miR-5089-5p, hsa-miR-98-5p, hsa-miR-619-5p, hsa-miR-7151-3p, hsa-let-7g-3p, hsa-miR-93-5p, hsa-miR-520e-3p, hsa-miR-302d-3p, hsa-miR-520d-3p, hsa-miR-106a-5p,
hsa-miR-520c-3p, hsa-miR-20a-5p, hsa-miR-520b-3p, hsa-miR-125a-5p, hsa-miR-4775, hsa-miR-373-3p, hsa-miR-512-3p, hsa-miR-6849-3p, hsa-miR-20b-5p, hsa-miR-372-3p, hsa-miR-17-5p, hsa-miR-146a-5p, hsa-miR-6508-3p, hsa-miR-4726-5p, hsa-miR-520a-3p, hsa-miR-519d-3p, hsa-miR-6512-3p, hsa-miR-520g-3p, hsa-miR-4735-5p, hsa-miR-6504-3p, hsa-miR-6720-5p, hsa-miR-590-3p, hsa-miR-6853-5p
